Organism: Homo sapiens
Source: Alliance of Genome Resources disease annotations
Evidence codes: IAGP association of genotype and phenotype

Associated genes (1):
- IRF6 (interferon regulatory factor 6): implicated, IAGP

Disease: orofacial cleft 6
An orofacial cleft that has material basis in variation in an enhancer of the IRF6 gene on chromosome 1q32.
Identifier: DOID:0080593
Synonyms: OFC6
Parent terms: is a orofacial cleft; is a autosomal dominant disease
